Organism: Homo sapiens
Source: MSigDB 2026.2.Hs, GO biological process

Members (25):
NMD3, CDKN2A, POLR1A, SIGMAR1, NOP14, RRP7A, RAN, TERT, WRN, RRS1, COPS9, NOC4L, NVL, BYSL, HEATR1, UTP25, MCRS1, CACNB4, NOP53, PINX1, UTP14A, NPM1, RPF2, NOL8, GLUL

Gene set: GOBP_PROTEIN_LOCALIZATION_TO_NUCLEOLUS
protein localization to nucleolus
Exact source: GO:1902570
